chloride channel activity
Homo sapiens, Harmonizome dataset GO Molecular Function Annotations 2023

Catalysis of facilitated diffusion of a chloride (by an energy-independent process) involving passage through a transmembrane aqueous pore or channel without evidence for a carrier-mediated mechanism. (Gene Ontology, GO_0005254)

Link: http://amigo.geneontology.org/amigo/term/GO:0005254
Set type: molecular function
Association: gene-molecular function associations from curated gene annotations
Measurement: association by literature curation

Genes (65):
FXYD3, CLCN1, GABRB3, SLC26A8, GABRG1, SLC17A6, SLC26A7, CLCN3, SLC26A9, OCA2, GABRG2, ANO10, GABRA4, GABRB2, CLCA4, ANO1, GLRA1, TTYH1, GABRA6, CLIC3, CLCN5, CLCN7, CLCNKB, ANO6, GLRA3,
CLCNKA, ANO9, CLCC1, CFTR, CLDN4, CLCN2, SLC1A7, ANO5, GABRA1, SLC17A8, FXYD1, CLIC1, GABRG3, BSND, GLRB, CLCN6, GLRA2, ANO7, CLCN4, ANO3, CLCA1, GABRA2, ANO8, KCNT2, GABRA5,
BEST1, GABRE, GABRA3, PACC1, CLCA2, SLC1A4, CLIC4, ANO2, BEST2, GABRB1, TTYH2, TTYH3, SLC17A7, CLIC2, APOL1
